GO0002318 myeloid progenitor cell differentiation
Homo sapiens, miEAA, miRWalk GO mature

microRNAs (14):
- hsa-miR-222-3p
- hsa-miR-20a-5p
- hsa-miR-146b-5p
- hsa-miR-106a-5p
- hsa-miR-422a
- hsa-miR-378a-3p
- hsa-miR-186-5p
- hsa-miR-27a-3p
- hsa-miR-181c-5p
- hsa-miR-17-5p
- hsa-miR-335-5p
- hsa-miR-150-5p
- hsa-miR-423-5p
- hsa-miR-221-3p
